KLF4 (KLF transcription factor 4)
Homo sapiens, DoRothEA

Confidence scale: A (highest, curated) to E (lowest, predicted from motifs or co-expression)

Confidence A, negative mode of regulation (3):
- BIRC5 (baculoviral IAP repeat containing 5)
- RARA (retinoic acid receptor alpha)
- VDR (vitamin D receptor)

Confidence A, positive mode of regulation (9):
- LAMA3 (laminin subunit alpha 3)
- CCND1 (cyclin D1)
- THBD (thrombomodulin)
- GPA33 (glycoprotein A33)
- CDKN1A (cyclin dependent kinase inhibitor 1A)
- ATF3 (activating transcription factor 3)
- NANOG (Nanog homeobox)
- PFKP (phosphofructokinase, platelet)
- CDH1 (cadherin 1)
